mmu-miR-7670-3p
Mus musculus, DIANA-TarBase v9

Targets supported by HITS-CLIP (2):
- Bmp2k (BMP2 inducible kinase)
- Cox8a (cytochrome c oxidase subunit 8A)
